H3K4me3 astrocyte of the cerebellum hg19
Homo sapiens, Enrichr library ENCODE Histone Modifications 2015

Set type: genes marked by a histone modification in a cell type, from ChIP-seq
Resource: http://genome.ucsc.edu/ENCODE/downloads.html

Genes (1594):
CRAMP1, CYB5D2, SNAI3, LOC100499484, AP5B1, EIF4E1B, BIRC3, XKR8, SDK1, TMEM179B, P3H3, SNORD43, ANKRD24, KCND1, OXSM, DCAF12L1, CCDC59, BMPER, TIMM17B, CLVS2, SCGN, LETM2, SNORD54, RSAD2, DAGLA,
MTUS1, SHOC2, CCDC81, LOC100507589, MED8, SMAGP, ZNG1B, B9D2, KAT2B, ZC3H12C, ERCC5, SILC1, CHRDL1, NPNT, TRIOBP, ORAI1, SYT14, TTC21A, RAI2, SOWAHD, ANKEF1, MEIOC, H2BP1, SPATS2, RUSC1-AS1,
CEP95, PPP2R5A, SNPH, PATJ, ASAH2B, LTBP3, ABHD17A, NFIA, CDK11A, SEC61B, SELENOH, ARHGEF26, CENPO, MGMT, TMEM91, RPLP1, KBTBD3, SHFL, YAP1, ABHD13, JMJD6, CNN2, ST6GAL2, COX4I1, PDE8A,
RMND5A, ANKDD1A, CFAP68, CLPSL2, ENKUR, H4C6, SNORD16, MIR4767, MRC2, LARP4, SLC25A36, CTSA, BDP1, ZC3H11A, TRPC4AP, CENPBD1P, MED27, TMEM9B, LOC442421, ZNF518B, IFIT5, KCNA3, DOCK3, CIRSR, CACNB3,
DOK7, EIF2S3, NICOL1, CFAP100, BROX, LOC93622, MRPS6, UBE2E1, RHPN1, FSIP1, TBCD, KLHDC10, AP3S2, POLR2K, KCNE5, MAP4, HMBS, SMYD2, CDON, DDX39B, FAM162A, DPY19L2P2, NDOR1, SNORD44, LHFPL3,
ZNF623, ZNF829, LHPP, TXNDC17, MIEF1, HNRNPA3, TLK2, STAMBPL1, MAPKAPK5-AS1, FABP5, FAM86C1P, BAK1, PLEKHM1P1, TMEM14B, GABARAPL1, TUBA8, SMC4, RTN4RL2, HTRA1, FZD8, NAALAD2, SPEN-AS1, ZNF460, MEIS1, ATP12A,
ARRDC1, KNL1, H2AC7, ZHX1-C8orf76, MCM8, GTF2H2C, SRSF8, MCFD2, IVD, CERCAM, LOC100133091, LIG3, RXFP3, PPP1R14A, RPL23AP82, EXOSC3, DIP2A, PTMA, SNORD95, CD2AP, EWSR1, FLRT2, APBB1, ERI2, LOC641467,
MTCL3, MKI67, ABT1, CRTC3, CMYA5, TTPA, TMEM130, LOC100507462, KIAA1586, POLR2J3, FST, HIPK3, MCRS1, PRORSD1P, LOC84989, WIPF3, ARHGAP20, MAGEL2, ANKRD18B, ARID1A, EPOP, MRPL36, DHTKD1, DALRD3, SUMO1,
EXO1, CACNB2, FANCC, ZAR1, LOC100130691, TTC23L, VPS51, SEC14L5, ABHD17C, APOM, INPP5K, PDZRN4, NCR3LG1, VAMP3, RHEB, GRIN2A, BCL2L2-PABPN1, PLCD1, ARL6IP4, MTAP, EIF1AX, KLHL5, WASHC2A, IGF2BP3, RBM26-AS1,
FAM47E-STBD1, SLC71A2, NME6, IKZF1, MIR4449, CEP135, DTX3, CHMP6, RNF111, SCIN, RABL2B, PTPN21, PFN2, LOC100630918, SNORA14B, JAZF1-AS1, ZNF446, ZNF697, RAB34, METTL14, DRD1, LRBA, EXTL1, AACS, NFE2L3,
RTKN2, MLST8, MARCHF4, TBC1D1, IGFBP3, THUMPD3, GABPB1-IT1, ADI1, SERF2-C15ORF63, ZNF430, PLA2G4C, CCZ1B, RAB4A, NDP, EIF3F, SUGT1, SNORD18A, SNORD61, ARHGAP6, ZFP64, BORCS7-ASMT, RAB11A, FUT2BP, DHRS4L1, UBE2G2,
KAT6B, MASTL, MZT2A, ANKRD11, ATP8B3, CTPS1, ABCA5, SECISBP2, ACTL6A, GLUD2, GDNF, UHRF2, MCRIP2, GLRA3, RYBP, NAPRT, TCF25, GMCL1, MAP3K5, GRHPR, BMP1, ACVRL1, LOC100505681, STAG1, GRIA2,
SPATA17, ATG4C, RUNX2, NBEA, IL1RAPL1, MIR1292, ATP23, NMB, RPS10, TMEM198B, TRIM32, MRPS33, MARCHF9, ZNF33B, PCDH7, VSTM2A, PSMC5, ZCCHC7, ZNF264, DSCAM, NIPSNAP3A, DCAF11, DHX9, RHBG, RPS27,
PKIA, NGLY1, NID1, UBE2E2, SNAI1, COMMD10, ZNF45, SNORD60, REXO4, SNTB1, ZKSCAN7, NUP153, LOC400027, SLC1A4, CA5BP1, KPNA3, HTT, IFI44L, TMEM98, H2BC13, LRRC71, TRIM14, TMEM67, MIR99B, SIX4,
ITSN1, SLC36A1, ITGA2, CDCA2, IPO7, ALKAL1, GOLGA4, PLLP, SYPL2, TLE1, C16orf46, KIAA1614, DYNC1I1, EXTL2, CDCA7, FBXL13, ELL3, SLC25A5, FBXO15, H2AC12, GADD45B, MTARC2, ITGB5, ST8SIA5, CTNNB1,
ABCB10, HUNK, LOC255130, SPC24, POLB, PLTP, SORD, MANEAL, LCOR, UBE2A, GPN1, RGCC, ZFAND3, MIR125B1, PITPNC1, MIR423, CASZ1, PLEKHG2, TMEM97, LOC729234, ZNF165, LINC00115, THAP8, IL6R, ODR4,
SGCB, RHBDD3, SLC6A6, DGCR2, C17orf75, PRKAA1, RPS15, ABCG2, CNTN1, DGKH, CXCL1, ADCK1, CLSTN1, RNF19B, RAMAC, IRAK3, WDFY3, SLC2A11, MIR638, ZNF385A, GLIDR, XKR4, LOC283392, DDX10, ZNF813,
PCDHGA4, CORO1B, MELK, NDUFV2, MIR3124, DDX25, MIR4674, NEK8, CA5B, TMEM144, PTGFR, KLHDC8B, DYDC2, HTRA2, LOC100505678, CNOT7, MFGE8, EPC2, CYTL1, LOC100288846, LOC728743, LOC100287482, TPD52, MAD1L1, TIFA,
INAVA, CHSY1, TMEM164, MAP2K1, LTBP2, TMEM215, SUDS3, KIAA0753, IRF6, SIDT2, FAM174B, STRIP2, CRLS1, ENDOG, GALNT16, STMN3, BCKDHA, NHEJ1, MTX2, ZNF853, CILP2, TLR3, TAF5, NFKB1, JADE2,
FOXN2, RPL32P3, TMEM138, QNG1, FAM110C, LOC402160, STK11IP, CFAP69, SMO, ZNF140, PARD3B, SUGP2, LOC220906, NBPF3, MOB2, SNORD75, RAB12, YIPF6, ABHD6, RNF5P1, EPM2A, H4C9, TYW1B, SCYL3, GKAP1,
TACR1, ZKSCAN8, MARCHF6, LPAR4, TBX2, GAS2, CT62, JMJD8, SFXN1, SMIM13, LOC100129620, TM9SF2, SLK, CCDC68, SNRPC, GTF2IRD1, TELO2, APEH, ST3GAL3, MTRF1L, DMXL1, FAM111B, TMTC2, LY6K, FTSJ3,
SP3, PTCH1, MAP3K6, ZBTB44, LOC100286938, CDV3, KCNAB2, MIR564, LOC100128788, TGFBR2, CITED1, TOR1AIP1, BMPR1A, LOC100130992, LOC730091, YTHDF2, WIF1, SNORD55, HPRT1, CDK13, SNORD38A, EPB41L3, COL2A1, TNFRSF14, LRTOMT,
ZNF761, SGMS2, TRIM24, HMSD, SETD7, AHSA1, MCMDC2, ALDOC, CEPT1, CCDC74B, LOC100132352, SCAMP4, JAK3, MIR3960, KCNK1, MOGS, BRD10, CIMIP5, VWA3B, P4HTM, PIK3AP1, LOC439994, CDKL2, MAPK7, WNK4,
CXCL2, ZNRF2P2, CHCHD6, CFAP206, LOC152742, LOC731275, TXNDC12, PMS1, FAM117B, SMIM43, GLIPR1L1, ZNF850, PGM5, CCDC175, KIF9-AS1, ABCG4, CLCF1, LOC147804, ATF7IP, DNAH12, RHOBTB3, DNAJC10, KCNJ12, SPATA2, YIPF2,
LMNTD1, HMGXB4, OSGIN1, MYORG, TNKS, TMEM169, ZGPAT, GJA3, NGRN, RBM27, RPRD1A, PLEK2, FBXL8, KIF1B, SCO2, OGFOD1, MRPL13, PGPEP1, GPAT3, PRR12, BOK-AS1, GPALPP1, SYT2, TMEM196, LOC100133991,
CUL1, CCDC110, PLSCR4, TRAPPC11, RNF217-AS1, BCR, COA5, HAUS2, CNTN4, GFRA2, CDH6, ZDHHC21, RUNDC3B, PARD6B, PLPP4, ACO2, GPR3, MT1M, SPATA7, SNORD50B, FUZ, MACF1, PLAU, ZNF335, CWH43,
ZFHX2, LOC344967, COQ10A, ZNF658, LINC00475, COL25A1, ZXDA, ZNF587, TOB2P1, RPS3A, QKI, PIEZO2, LRRC47, TGFBR1, MESP2, CYB561D2, LGALSL, SDC1, UBA2, HERPUD1, NECTIN3, KBTBD4, LIF, ESPL1, PCDHGA6,
ZNF835, LOC100130275, RTL8A, TBPL1, DDX12P, SUZ12P1, EGFEM1P, DUS4L, H2AC14, CCDC126, MDGA1, BMP3, MIR3661, KAT8, LY6E-DT, COQ7, ZBTB6, ABCC3, ZMAT3, CEP57, ANXA4, ANKIB1, CIDECP1, FZD2, MOGAT1,
LOC100288069, RPRD1B, AADAT, ARPC4, WFIKKN2, MIR21, CCDC22, AGPS, APCDD1L, C1orf53, SUPT6H, CTSH, NT5DC1, HMG20A, WDR33, STX10, ZNF568, FAABTP, USB1, TRIM2, MIR320A, SLX4IP, SRGAP1, NARS1, GPR173,
AMER2, MFSD2B, TVP23B, SNX31, FAS-AS1, SLC30A3, PIGB, MT3, ZNF25, TNFAIP8, MED15, PABPC1L, GPR137, AP5S1, DIPK2A, PRKG1, CPEB2, PTRHD1, IMMT, ST13, MRPL54, ZNF282, COQ6, IL15, WDR3,
KAT7, ZNF252P-AS1, MIS12, FSD1L, MANBA, HAR1B, MAEA, VSIR, RNASEH2A, PRR19, PLOD2, ST8SIA1, CAST, KCNH6, CCDC170, PRDM10-DT, OSGEPL1, SSPN, KLC2, DYNLRB1, MBTPS2, THAP1, CSMD3, POM121, PAK1IP1,
PCDHGB3, SPIN2B, IDNK, COPG2, INGX, FAM185A, RNF185, CCDC142, HOXA4, HEXD, BAALC-AS2, RFXANK, MIR9-2, SERP2, TMEM126A, EML5, PRMT2IP, SZT2, AHSA2P, KDM3A, PGAP3, TSNAXIP1, KIF23, NAV1, PAK6-AS1,
NICN1, BCO2, MYO5C, UNC93B1, MRPL45, TOPORS, HNRNPUL2-BSCL2, RNF40, EREG, EXOSC2, EED, LOC100289561, SLC30A10, LOC100507032, MAPK3, ACP2, ZNF417, EFNA4, PES1, CATSPER2P1, MTMR9LP, PPIL6, DHDH, KCNA4, TCHP,
DCBLD1, ZNF529, RITA1, TMEM63A, ACTR5, SPINT2, LOC100129387, ACOT9, GNMT, PPIH, RALGAPA1, HCN3, FREM2, LOC729178, SLC66A1LP, RSPH3, NOCT, ZMYM4, ARL6, FOXD1, KIAA0319, RAB40C, ANKRD34B, ZCCHC18, MRPL40,
ZNRF2P1, SCAND3, DHFR2, HTR1B, PREX2, H2BC6, VLDLR, UNC50, TACR3, NT5C3A, DISP3, EIF3L, RAB13, ZNF717, MAPK1, SNORA48, SLC25A14, SNRNP27, SEC23B, ZNF334, TOR1B, MIR1469, AP3B2, TMEM240, PECR,
SRP9, LOC100130522, UQCRFS1, ARHGAP11A, PRKCH, NHSL2, PYGL, GOLM2, BIN1, CCDC180, PLS1, NEURL3, LOC338799, LRP8, SLC43A1, NPAS3, NSUN3, PPP1R1B, FAM66C, DOCK2, RCOR1, ZNF737, CLMP, PDE7A, NPL,
RAET1K, GATA3, GAS7, GPR107, TNC, MYRIP, MIR3936HG, KLHL23, GDF7, ZSCAN25, IFT80, TDRP, CSNK1D, AREL1, LOC100506994, ZXDB, APH1B, JAM2, TBC1D14, GPR161, PRNP, ECHDC3, FAS, UBR3, SLC25A48,
RSPH9, GARS1, RPS6KC1, ACVR2A, SLC4A1AP, STK17A, UBE2E3, MESP1, ACOT12, C1QTNF6, LOC728613, CACHD1, LOC284276, MAP3K9, LOC100128338, C1orf54, RAD23B, MED9, METTL23, ZNF613, LOC100288974, DSG2, CRTC1, TRADD, MBLAC1,
RARS1, LOC728730, ZNF234, CUL3, GLB1L, LOC81691, FAM47E, PHKA2, FBXL15, SUCLG2, POLR2L, ULK1, RPL23AP53, ZNF787, UBE2V2, NEK4, SLC35G1, FHIP1A, LOC100506033, GRM3, ALDH1A3, MGC72080, SARM1, CTNNA1, WDR18,
RNU6ATAC, FYTTD1, MXI1, ARFGEF1, GTF2H2C_2, PMM2, SLIRP-OT1, EFNB2, STON1-GTF2A1L, H2BC21, BACE2, CPNE8, IGF2BP2, DGKG, TMEM25, SYPL1, H3C4, MIR4505, MIR212, PTS, TMEM86A, LOC100306951, SLC9A7P1, GPR83, H3C2,
FBXL7, ACAD8, ENOSF1, LOC284385, FBXO21, CEP250, CAPS2, MIR933, CHST10, PPARGC1B, STK33, HOXB4, BORCS7, PSMB2, ERG, TMEM11, DENND1B, ABCD1, H2BC15, ZNF815P, SNX14, TCN2, RTL4, SP1, CHD9,
CCDC102A, TOM1L2, ALDH16A1, THAP6, LAPTM4B, LOC100128292, KCNE3, LNP1, AKR1B1, KCTD8, VAMP4, CCDC122, KPNA2, BRPF1, ZNF286B, PPIC, AGBL4, LOC374443, KPTN, MAPK6, BID, HAUS4, CRYZ, ADGRB3, HSBP1,
UBL5, LRMDA, ATF4, MTIF3, RNF135, NPRL2, ZNF141, TEX22, SLC41A1, LENG9, SEPTIN7P9, RO60, KDM4C, PM20D2, BMS1, BNC2, PCDHGB1, CXCR4, RPS6KB1, WBP1, UBAC2, RAB43, QDPR, DLGAP1, AUTS2,
TRIM65, CPEB1, FMO4, CIMIP6, KIF21A, JDP2, PTP4A1, PIP5K1A, FAHD2A, DTX3L, PIGV, TIMM29, SNORA80B, ZNF700, CDC14B, FBN1, MYNN, RPL39L, ZNF782, TPRN, COXFA4L3, CCNK, PRELID2, TAF4, STPG2,
FRY, TNFAIP3, N4BP2L1, ANO3, SLC6A20, USP53, FAM184B, AR, KIRREL2, CCNT1, WASH2P, ZNF555, C1R, DPY19L1, SPAST, DCPS, SLC39A9, INTS3, LOC100630923, PAM, ENOPH1, ULBP2, RAB42, CNNM2, VPS37C,
SHPRH, MDFI, RAB21, PDIA3, GARIN5A, TERF1, ZNF765, ZNF354C, CFAP221, FBXL19, BDKRB2, UQCRH, WDR83OS, CCSER1, ATP7B, CCNI, EFCAB13, TMEM17, PLA2G15, HOOK1, RCHY1, MIRLET7I, BOC, WDR37, PCDHGA10,
BMP2, PHAF1, TSPO, CDK6, FEM1A, LRR1, TAF6, PDCD7, ZNF365, PDCD5, TGOLN2, ADORA2B, UBE3C, DHRS4, CCNDBP1, TP53BP1, WDR13, TMEM123, MRI1, PROX1, LOC645513, LRFN2, SELENOW, MIR3928, SLC5A3,
AGTR1, ARMC6, LOC100507557, TXNRD3, AOX1, PRPS2, SUMO2, NCKAP5, DCAF6, FBXW7, TTC19, SLC22A5, NRROS, RAI1, CEP55, H2BC12, MANSC1, LOC100287944, ENY2, HLCS, AARD, GPX8, LOC728752, SYN1, GBA2,
UVRAG, APOLD1, LOC392232, RGPD8, TYW1, LOC646903, GINM1, ZNF346, SNORD68, RNF180, LINC00574, ADAM32, EGR4, STX3, PLEKHA2, LOC339290, WNT5A, PSMD8, COL23A1, LTK, ACVR2B, MIR17HG, RAB27A, MDK, TPP2,
KDM4D, TRIM7, PMS2P1, HIGD2B, ERBIN, FAHD1, GALNT5, SEC61G, DNAJC7, TNRC18, SNRPD3, DAPK1, ZNF2, RPL7A, MPHOSPH8, CHST6, HNRNPUL2, SNX27, LINC00954, MPZL3, SUZ12, SLC39A10, STK35, MIR935, RGMB,
KLF3-AS1, KCNK15, SLCO4A1, ZNF286A, PCDHGA3, CHCHD4, RRP7BP, HSPA1L, ZNF362, TMEM221, ZNF443, LOC494558, LOC100129662, LRRC57, AVL9, ATF7IP2, EPHB4, MKRN3, HSPBAP1, GTF2A1, RGL1, ARPC4-TTLL3, H2AC20, BCL2L2, LOC220729,
BCL10, TMEM259, THOC3, FTL, HEATR6, LOC100134713, ZNF581, PDCD1LG2, HCFC2, PITX3, NSUN6, RABL2A, LCLAT1, SLC12A5, FLJ35024, ETS1, TOMM40, RARRES1, PRR18, MTARC1, G0S2, IRX5, ZNF774, PPP3R1, LOC731223,
SP5, ACBD6, RNF38, CAP2, RWDD4, WDR70, SLC9A2, MRPS26, KCTD20, SH3RF3, MEX3A, PAK2, MINAR1, RAD50, BBS4, G6PD, TBCK, FNTA, ZNF419, CR2, YY1AP1, DRP2, EBLN3P, ZCCHC14, IL17D,
ZFP82, ADGRG6, DRC8, PLCL1, CDK11B, ZNF107, ADGB, DDIT4L, ADAT3, UNC80, RNF169, FBXO11, FCF1, THAP3, PIP4K2C, CPE, RNF103-CHMP3, TM6SF1, LOC728819, MIR3613, RSPH14, ZNF702P, KRIT1, MACROD2, NEURL2,
VPS37A, CNTNAP1, ALDH5A1, PGM5P2, MZT2B, HSD17B7P2, LMCD1, TTLL7, CD24, HIP1R, ZNF586, GUCY1A1, LACC1, OCEL1, ST6GAL1, KCNF1, LYPD6B, LACTB, ERICH6B, FER1L5, LHFPL1, MEOX2, SLAIN1, NIPA1, PRDM1,
PDCD6, RRP1, GUSBP5, MAGEH1, TMEM145, FAM222A, STAG3L4, ZFP69, ELOVL6, DAW1, ZNF778, ZP3, MYL12B, TMEM230, SVIL, ADPRH, PKN3, VPS4A, POLR2M, PDZRN3, PRTG, JADE1, KCNK6, GNG5, DKK1,
PGAM1, RPP38-DT, ABCA15P, DR1, CTXN2, NUDT4, SPTSSB, IRX3, GRSF1, CDH2, ZNF773, MGRN1, LOC100505687, WBP2NL, ZNF428, MND1, PRSS12, PCDHGB7, MTBP, TWF1, CYRIB, PSMA4, FRMPD4, ZNF347, FZD6,
SYDE2, PABPC3, SMG7-AS1, MCHR2, ASXL1, MKX, H2BC14, CAPN1, LINC01138, GPX7, WHAMMP3, NF1, SPR, BTAF1, CRCP, FAM151B, MIR4754, KMT5B, GNAQ, CD55, RGP1, NSUN4, ZMYND12, TMEM171, PPM1D,
MCOLN3, CA13, GORASP1, SPMIP4, TSGA10, PHAX, NPC1, SNORD80, ALG9, METTL24, PBX4, TP53INP1, RPA1, SLC6A4, PAX9, CYB561D1, GAR1, MARK2P9, CXADR, DGCR6, HERC5, BIK, DAP3, CFAP144, ERBB2,
ARRDC2, HERPUD2, PEX13, ZHX2, MRPL44, TAF9, AAR2, ANKS1B, WDR48, RDH14, RTCA, FBXL21P, SEC22B, IFNLR1, MROH8, LENG8, TEFM, FAM86EP, SNHG32, RPL27A, JADE3, NBR2, TMEM132E-DT, CCDC117, ARHGEF11,
MT1X, PKNOX1, SNX11, AKIRIN2-AS1, IVNS1ABP, HCCS, UPK3A, ST6GALNAC2, MFN1, YJU2, IRF1, EIF2B5, FRRS1L, ABCE1, MAPK12, DIS3L, SYN2, GPR150, ZNF808, SLC71A3P, NOVA1, NELFA, ZNF726, SCRN3, C18orf54,
GATAD1, LOC642846, EPHX2, ZBTB37, TM9SF1, LOC100133315, VASP, NPDC1, CERS2, TMOD3, GOLIM4, SLC16A13, SLC35E2B, SLC15A1, EPS15, STXBP5, ITPA, FIBCD1, INTS4P1, FMNL1, ADCY9, LRRC42, MIR4258, EHHADH, SNORD30,
WDR55, LGI3, PNRC2, IFT70B, SQOR, NR2C2, ZNF84, ADIPOR1, H2BC7, SACK1B, NFATC4, THAP4, GDAP2, CAPRIN1, LRP2, ING1, SYT17, S100A13, MTERF4, CERT1, HERC1, TAFAZZIN, MIR3939, STARD8, LOC100192378,
ARMC10, LANCL2, SEC61A2, TMEM42, RAB27B, ZNF833P, COMTD1, SMG8, MEX3B, KDM4B, PLSCR3, HSPA7, RPS10-NUDT3, AKAP13, ZBTB43, H1-5, RNF175, NDUFS3, ANGPTL1
